Organism: Homo sapiens
Source: Enrichr library GO Biological Process 2026
Set type: genes annotated to a Gene Ontology biological process
Resource: http://www.geneontology.org/

Genes (35):
ARF6 ARPC1A ARPC1B DLG1 EPB41L3 EZR FMNL1 FMNL2 FMNL3 KANK1 KCNC3 KIF21A LCP1 LLGL1 LLGL2 MISP NCKAP1 NCKAP1L NLGN1 PLEK PPFIA1 PPFIBP1 PPP2R3C PTK2B RAB13
RAC1 RAC2 RAC3 RHOBTB1 RHOBTB2 RHOG RHOQ ROCK1 ROCK2 TRPV4

Gene list: Cortical Cytoskeleton Organization (GO:0030865)
